Inflammatory monocyte, Blood
Mus musculus, CellMarker 2.0

Cell Ontology: CL:0000860
Papers: Spatial reconstruction of immune niches by combining photoactivatable reporters and scRNA-seq. Science (New York, N.Y.) 2017 (PMID 29217582)
Tissue: Blood
Condition: normal

Marker genes (2):
- Ccl5 (C-C motif chemokine ligand 5): single-cell sequencing (PMID 29217582)
- S100a4 (S100 calcium binding protein A4): single-cell sequencing (PMID 29217582)
